microRNA set: CLSTN3
Species: Homo sapiens
Database: miEAA, miRTarBase mature

microRNAs (17):
- hsa-miR-362-3p
- hsa-miR-329-3p
- hsa-miR-377-3p
- hsa-miR-4789-3p
- hsa-miR-342-3p
- hsa-miR-8485
- hsa-miR-877-3p
- hsa-miR-3160-3p
- hsa-miR-558
- hsa-miR-3922-5p
- hsa-miR-4457
- hsa-miR-3941
- hsa-miR-4801
- hsa-miR-4487
- hsa-miR-1229-3p
- hsa-miR-4731-3p
- hsa-miR-603
